Organism: Rattus norvegicus
Source: miEAA, miRWalk GO mature

microRNAs (1):
rno-miR-127-3p

microRNA set: GO0035024 negative regulation of rho protein signal transduction
